AG-808
Homo sapiens, DGIdb

Targets (19):
- ALOX12 (arachidonate 12-lipoxygenase, 12S type): DTC
- ALOX15 (arachidonate 15-lipoxygenase): DTC
- BLM (BLM RecQ like helicase): DTC
- CBX1 (chromobox 1): DTC
- CYP1A2 (cytochrome P450 family 1 subfamily A member 2): DTC
- CYP3A4 (cytochrome P450 family 3 subfamily A member 4): DTC
- EHMT2 (euchromatic histone lysine methyltransferase 2): DTC
- FEN1 (flap structure-specific endonuclease 1): DTC
- HIF1A (hypoxia inducible factor 1 subunit alpha): DTC
- HPGD (15-hydroxyprostaglandin dehydrogenase): DTC
- HSD17B10 (hydroxysteroid 17-beta dehydrogenase 10): DTC
- KDM4E (lysine demethylase 4E): DTC
- MAPT (microtubule associated protein tau): DTC
- MPHOSPH8 (M-phase phosphoprotein 8): DTC
- POLB (DNA polymerase beta): DTC
- POLH (DNA polymerase eta): DTC
- POLI (DNA polymerase iota): DTC
- POLK (DNA polymerase kappa): DTC
- RECQL (RecQ like helicase): DTC
